Organism: Homo sapiens
Source: Harmonizome dataset Pathway Commons Protein-Protein Interactions
Set type: interacting protein
Association: protein-protein associations from low-throughput or high-throughput protein-protein interaction data
Measurement: association by data aggregation

Genes (2):
- MTUS2 (microtubule associated scaffold protein 2)
- RNF2 (ring finger protein 2)

Gene set: NUBPL
nucleotide binding protein-like. This gene encodes a member of the Mrp/NBP35 ATP-binding proteins family. The encoded protein is required for the assembly of the respiratory chain NADH dehydrogenase (complex I), an oligomeric enzymatic complex located in the inner mitochondrial membrane. Mutations in this gene cause mitochondrial complex I deficiency. Alternative splicing results in multiple transcript variants. [provided by RefSeq, May 2014] (NCBI Entrez Gene Database, 80224)
Link: http://www.ncbi.nlm.nih.gov/gene/80224
